Factor: NR4A1 (nuclear receptor subfamily 4 group A member 1) (part 2 of 4)
Species: Homo sapiens
Database: GTRD 20.06
Method: at least one ChIP-seq meta-cluster of the factor in the promoter, -1000 to +100 bp from the transcription start site

Bound genes, continued:
TAF5, ESRRG, PTGES2, REV1, KRT18P12, RNF130, SAAL1, MAPK6-DT, SAP30L, INTS8, CLNS1A, MARK4, MED22, ENSG00000213956, AP000781.1, PCNX4-DT, TET1, FLCN, MARCO, UBOX5, AOPEP, IL1R1, EEIG2, TTC28-AS1, ZXDC,
B3GALT4, LRPAP1, DHRS13, GSTO2, RRM2, ATRAID, KRT15, KLHDC3, ACAD8, MIR550B1, MUTYH, RNF185, PHF23, EML2, BRAF, EPHX2, MCRIP2, DMAP1, RMND1, ZSCAN12, SCAF1, RGL1, USP34-DT, Z93241.1, NUP153,
ACADSB, MRPL9, MAP3K8, ENSG00000252410, CPED1, UBE2Z, DRC9, PIH1D1, SNX14, CDC5L, ATP2B3, PTPRM, PIGX, YJU2B, ENY2, CATSPERD, POLR3E, LOC124900193, ROPN1L, P2RY6, PPP1R9B, ENSG00000273654, COPS7B, APOBEC3H, TSLIG2,
TSGA13, GET3, KLHDC1, G3BP2, CCDC62, SYT11, CBLB, TBC1D4, MRPL47, BANP, MRPS33, ENSG00000258465, TRMT2A, TCIRG1, PLEKHA6, TOMM20, PRPF4, CCDC30, PYCARD-AS1, ARL6IP5, PGRMC2, MRPL46, NCF2, RNASEH2B, ENSG00000271918,
AP003119.1, CBX3P2, ENSG00000264920, KATNBL1, LINC00240, UBE2K, FRG1-DT, ZNF791, CHSY1, DRC2, ELAVL1, NR2F2, LINC02482, GAREM2, LOC102723324, ENSG00000246889, SNORD12, POLE, SAXO1, SMARCD1, VEZT, S100A6, CCDC69, HDGF, KDM7A-DT,
SH3PXD2A-AS1, LZTS2, TMEM53, DIDO1, MYCBP2-AS1, MPV17L2, SEC61A2, AL391497.1, NDUFB9, CLSPN, CYTH3, HNRNPU, UROS, SP2, SRGN, EIF4EBP3, GET1, DLGAP5, RASSF5, MIR6813, RNF168, AC067930.1, RPS17P1, DRC4, ABCB8,
FADS1, MINCR, EIF2AK3, GCHFR, ENSG00000226864, AC119396.1, ZNF652-AS1, VAT1, MAPKAP1, UBQLN1, ZNF580, AC090970.2, LINC02160, JPX, MIR3928, TGOLN2, BAIAP2, UBE2B, PSMA2P3, PTS, CASP8, PLEKHH1, PSG6, EEF2K, CENPP,
LINC02552, MRPL12, ADGRF5, KCMF1, PTAR1, SORL1, UTP25, AL109614.1, ZFP36L1, AL008635.1, KIF20B, NCOR1, GET4, PRMT2, CASP7, ENSG00000257155, ZNF136, AL645941.1, MRPL52, DDX41, AL162591.2, LOC101927687, CSMD3, SLC2A8, GBA1LP,
PGK1, ENSG00000256861, ENSG00000234509, ENSG00000283299, ANAPC7, NAE1, CDK13, SERTAD3-AS1, ZNF438, WDR24, FNDC3B, CACNB3, C1D, STAM2, SSBP2, TRAV14DV4, PSMB4, SARAF, ENSG00000243832, BBS1, LOC105372295, TRIM39, S100A9, ENSG00000279407, STXBP1,
AC005342.2, RBAK-RBAKDN, ICAM4, CHCHD6, CALR, CYBC1, JCAD, TM9SF1, M6PR, AC008443.4, CD55, GSK3A, RPS27A, TACC3, AC074286.1, RALGDS, PSMD7-DT, LCMT1-AS1, SP5, CEP128, ASB13, CLPTM1, SRPRA, CCDC138, ENSG00000234690,
RAD54B, SPRING1, BLM, EPHB3, LOC101929609, H2BC17, NSMCE3, SYCE3, CTSD, BAG4, CSNK2B, ENSG00000264057, C6orf62, AC091271.1, CCDC12, DAB1, CCDC88C, DHX34, ZFP37, NOCT, DSTYK, USP11, NDUFV2-AS1, CCDC146, ZNHIT3,
LOC124900428, FOXP2, LNPEP, SLC1A7, EXOC1, TLK2, SLC25A36, CKMT2-AS1, UBE2Q2P1, PEX14, KLF6, TRAPPC12, RAG1, SOS1, PTPN14, ISY1, SH2D7, JARID2, ENSG00000259316, SNHG29, TAGLN2, RIMS2, CCND2, TRAPPC14, DDX11-AS1,
TMCO1, RAP1GAP2, VARS1, RBBP5, LINC02983, VLDLR-AS1, ATP8B3, SARM1, USP50, DPCD, ENSG00000280187, CCDC191, ENSG00000281039, DTWD1, DHCR7, MTREX, DYNLT2B, PRMT7, DDX50, DNAJC7, RNU5A-1, ENO3, SNX15, LINC02363, GRIFIN,
ABI1, RPL13P5, NOPCHAP1, NGDN, ENSG00000226783, NTPCR, BANCR, RALY, PRR11, KIAA0825, PABIR1, LRRC37A3, CCDC159, PTRH2, DHH-AS1, CCDC91, MPP1, TOP3B, GRIK1-AS3, KMT2C, VPS13B, UPRT, ETF1, EPB41, AC098934.4,
ENSG00000235944, SLC19A1, FAF2, ATG10, DEAF1, ULK3, MCU, CFL1P1, WIPF1, AC004917.1, TOMM40, EI24, LOC124903031, ABCB10, AC009133.2, LINC02757, UBE2E2, RPL41, AGL, SMIM13, PYGO2, ARHGAP30, DPH6, POGK, GRM2,
AGK-DT, EIF2B3, ZNF326, NUSAP1, NUTM1, TIAL1, HELB, RPS8, ABCA7, TMEM167A, MTBP, PDZD8, HSPA4L, RNPC3, MARCHF6-DT, LINC02615, MRPL42, MED23, ENSG00000064489, CDC6, POFUT1, HSD17B12, ACCS, ENSG00000244036, PAX6,
WEE1, ECH1, SEC24B, RNU7-54P, LINC01635, QTMAN, OGFOD1, MAST4, MED9, NR4A2, LYRM9, PIGG, AF129408.1, TOB1, SLC38A7, TBC1D16, ENSG00000260342, GNA13, TRIP11, AC021594.2, CYP11A1, SCAMP2, AGA, H3C9P, AL161937.1,
GABARAPL2, EFNA5, SPTY2D1, ENSG00000279268, USP36, MIF4GD, H2BC11, ENSG00000248884, TMEM139, LOC105370777, DCBLD2, ZNF586, TMEM115, LIPT1, ANP32A, PNPLA6, MYH11, ENSG00000279673, RNU6-230P, TAF9, TATDN2, NBN, GSN-AS1, DCK, ZBTB7B,
PCIF1, CCDC120, CCNH, CTTNBP2, MADD, GRHPR, PLS1, FLJ30679, TRG-AS1, AC006116.5, RRM1, POLR3F, ENSG00000282995, ODAD3, AL034428.1, LYSMD3, AC006238.1, MRPS28, ODR4, ATM, ZFAND2A-DT, NKIRAS1, FAM156A, ACOT11, TP53BP2,
KIF18A, VPS18, ZNF581, SNX19, KMT5C, MCEE, TTC32, EIF2S2, ZCCHC2, C12orf43, PIK3C2B, GHDC, CLCN6, COASY, WIZ, SCAMP1, FAM8A1, HSPH1, PFKFB2, ARSA, RPGRIP1L, PRDM2, AAR2, TSPAN10, AC004771.4,
ENSG00000281613, TCTN3, PCBP1-AS1, ADO, ENKUR, ACSL1, TAOK2, LOC105371824, ARL5A, MTHFSD, SYNJ2BP, MRPL28, ENSG00000283208, SPATA7, FLYWCH1, LOC107986277, PSMA1, FRYL, SRRT, CPT1C, CROCCP2, NRROS, GPANK1, CCM2, RN7SK,
NOSIP, TAF3, HMGB3P4, VPS26B, FOXM1, COQ5, LLGL2, SAMD11, TM4SF4, ENSG00000268750, TOB1-AS1, AK4, KLHL27, CCT2, RNF186, ENSG00000258224, LIMD1, TFPT, ENSG00000230955, VIPR2, ENSG00000235354, COMTD1, MYOF, ARAP1, FAM220A,
INO80D, H2BC8, DCAKD, SERPINE1, TADA2B, ENSG00000258658, HSPD1, SCYL2, CPSF4, TSG101, SNHG10, RCL1, ZNF778-DT, TMEM59, PHF7, FYB1, NSMCE1-DT, MRPS10, JDP2, NIPAL2, LINC02324, CCDC106, AHCTF1, PTOV1, CYP2R1,
HERC3, PTPA, ENSG00000174840, LIMS1, ENSG00000257221, KDM1B, CDC7, LOC124900530, LUC7L2, ITGB5, STKLD1, MALRD1, TAMM41, SVOP, ENSG00000236519, PHF6, ERI1, ENSG00000255336, NGLY1, ITGA4, IPO7, COX10, ENSG00000246263, MFSD2A, SYNJ2,
MTIF2, TET3, RRAGC, VPS26A, SIRPB1, RAB17, EMSY-DT, ENSG00000181135, AC022098.4, RPA1, FOXN2, AATBC, LINC02643, ZSCAN32, MRS2, RRP8, ENSG00000269737, CUTC, DAG1, ZNF337, ENSG00000234350, MTDH, FAM114A2, TRAPPC2, LINC01285,
UBAC2-AS1, LOC105375903, PROSER3, SEM1, RTN4IP1, PRELID2, RNASEK, TATDN1, IL10RB, TPCN1, METTL1, PEBP1, WASHC2FP, SCARB2, ARHGAP4, IER5, P2RX1, KRT8, LINC02028, CAP1P2, SLC38A6, PMS2P3, RPL27, MYO5B, MEIKIN,
ENSG00000227706, TMEM222, ENSG00000273179, FAM120B, NUP62, OPLAH, NRDC, CCNT2, TCF4, SNW1, LOC124904695, EIF4G3, NMRAL1, SETMAR, TRIB3, ZNF510, ZDHHC6, ENSG00000229388, RAPGEF3, PIP4K2C, ZFP62, MMACHC, SIPA1L3, SNRPF-DT, TMEM221,
UQCC5, ATF7-NPFF, SPART, ENSG00000146147, ZNF407, MIR5091, ZNF503-AS2, ZNF2, IRAG2, MIR1284, MOGAT3, STEAP4, HEATR5B, MRO, SUMO1, NCOA5, ARF3, PRKCSH, CLN5, ECE2, HNRNPAB, RPS18, AC009086.2, ENSG00000180385, AL137802.2,
GIMAP1-GIMAP5, STK35, MTMR12, LY6K, ENSG00000242735, ENSG00000265293, AP003354.2, LINC02391, ENSG00000226330, AMPD2, CSDE1, DLAT, RPL26, FAM53A, ANKHD1-EIF4EBP3, PSMB3, KBTBD2, ENSG00000234174, THADA, SLC39A7, MDH2, ZNF329, ENSG00000258446, LRRC61, MKKS,
DEF6, PPP1R3E, DYNC2I2, ENSG00000258311, FOXK1, C11orf65, ZNF426, UXS1, TMEM35B, TNRC18, DSCR9, KHDC4, ZNF616, NAPRT, PSMD5, LINC01816, ABHD2, ICE2, FRG1, EIF5B, TSEN2, ERBB2, CBFA2T3, ENSG00000259273, DIS3L2,
RAMP2, ENSG00000235734, RNF111, ENSG00000245322, RNU1-75P, PLCD3, SLCO5A1-AS1, ENSG00000229228, RPS15AP1, MYL12B, ZNF775, ENSG00000233806, ADAP2, DNAAF11, PHC1, RBL1, GLMN, SLC33A1, ITGAL, RCC2, ARHGAP1, MAPRE2, YAP1-DT, RPS15A, CA2,
AVEN, APOL3, ARPC4, OAZ3, DNAJC25, RN7SL555P, MLH1, MIR5580, DNAJC11, CUL3, ZNF749, DDX47, ERMN, RFX1, ODC1, ENSG00000225063, AC022201.2, KALRN, TPR, HFE, IPPK, IRF2, ATG101, HNRNPLL, FAM169BP,
TMEM208, MITF, ALKBH4, IFNA20P, RNPC3-DT, UQCC6, ENSG00000223635, C11orf21, VIPR1, SPRTN, ENSG00000279119, ZNF37A, GPR39, HIST1H3B, KAT2A, HROB, EREG, TTLL5, AL449423.1, GRIK4, ENSG00000257883, ANKRD13D, LOC100505942, AKAP19, GTF2F2,
FSD2, ENSG00000245958, C19orf53, LY96, RECQL5, DHX40, LOC101929566, ITGA6, ENSG00000120341, LETMD1, NAF1, ARHGDIB, ENSG00000255432, ENSG00000249669, DPH3, VTI1A, RN7SL2, KCTD20, SMAD1, LIX1L-AS1, ITPR2, RNU7-27P, ZNF771, SLCO4C1, ISG20,
POLR2H, ENSG00000260924, SNORD127, LRIG2-DT, TMCC3, ATP5MC3, MFAP4, RBM33, ENSG00000229647, GNAI2, HLCS, RMRP, BCAN-AS2, MCMBP, TRPM2, STX18, AGMAT, NEK9, H3C8, DENR, PSMC5, ZNF529-AS1, AC135048.3, RNGTT, FXYD2,
NUP35, SNX4, BTAF1, TMPO-AS1, GATA1, ADGRD1, PSMD2, ENSG00000258941, PSMC4, CFAP61, ALG3, UBE2O, ENSG00000004866, OCIAD2, SLC12A8, ENSG00000257303, ILK, AATF, ENSG00000231471, SNU13, GNPDA1, ZFAND3, MIR199B, LSM4, SNRPB2,
TNFRSF10D, AC013565.3, CORO1A, IFNAR1, ENSG00000259171, CFAP65-AS1, ENSG00000242797, PHGR1, ENSG00000266969, PHC3, CTSG, C2orf15, MRPL13, GPAM, SKP2, GTPBP3, AKAP9, RTEL1, MIR4766, STX11, SPOP, ITGAM, DIS3, CDC42EP4, ZC3H8,
HNRNPA2B1, ETV6, PCID2, PCSK6, RPL10A, ENSG00000237298, MFNG, KSR2, OMA1, ENSG00000235924, KIAA0586, CENPL, SVIL-AS1, ENSG00000225673, SOCS2, ATR, MIR1302-3, SNRPA, PRMT5, NUCB2, BZW1, CTDSP1, AL139412.1, AC069185.1, DBR1,
CHCHD5, TTI2, TMX2, CDV3, ZSCAN16-AS1, ADNP, TMA16, DUSP16, LIFR, MIR5687, TOMM20L, DISC1, STX6, ABI3, HASPIN, AC015813.1, POLI, TMEM14A, ENSG00000235636, CGN, GPN1, OSBPL7, DAZAP2, DPH7, LRIG2,
ZNF687-AS1, AC005256.1, CPNE8, FDPS, RPS27, ARMCX5, SCRN2, SNCAIP, DNAJC21, JMJD7-PLA2G4B, CYP51A1, PAXIP1-DT, SMURF2, UBE2G1, PLAUR, PSAT1, FCHSD2, AC011481.1, TLE1-DT, ADGRE5, NCOA6, BOD1L1, SLAMF7, TMEM123-DT, ETFRF1,
OGFOD3, RUNDC1, ENSG00000251396, ENSG00000250938, AL121845.4, TRIM8, CFAP97D1, C2CD5, CMC1, SNRNP27, RAD51, RNU6-628P, CEP135, LINC02889, PRR14L, TSSK3, DIAPH3, ZNF280D, CHEK2, ZNF593, EIF2B5, BCAT2, POLR2J4, LRRC57, AC103591.3,
ENSG00000247317, MTMR9, H3-3B, UFL1, ENSG00000280367, MEF2A, FMN1, SNHG1, KRTCAP3, DHRS1, SIRT4, IER5L, ZNF155, FAM13A, NKAPP1, MAFF, PSMB10, PCNA, SLX4IP, RPS26, PATL1, SHOC1, ESAM, RTN4R, ENSG00000237054,
PKNOX1, AP003680.1, KRT80, AP1M1, EIF3K, TACO1, AIRIM, TMEM123, ENSG00000253111, ENSG00000204584, LOC100419293, AC092068.1, MTR, DPY19L3-DT, CHCHD2, EIF4A1, ENSG00000116957, MAD1L1, AC011445.2, TK1, NAT9, EWSAT1, GAS1RR, EXOSC3, IFTAP,
LYVE1, ENSG00000230690, AC098614.1, SLC8B1, ZNF174, ENSG00000141858, AADAT, SESN3, LINC01366, POFUT3, RPP30, LINC02168, PPCS, MEF2C, ZMYM5, UBL7-DT, MOCS2, CTDP1, AP005137.2, PIGL, CBX3, YOD1, GLRX3, SLC27A3, MIA2,
ENSG00000272562, MIF4GD-DT, IGF2BP3, ENSG00000260018, CCNI, AGAP3, LAMTOR5, TCEA2, XPC, RAC2, MRPL39, DEPDC4, LOC124900476, ENPP2, WSB2, RTN4, TUBB4B, LPXN, POMT2, RANBP2, AC016738.1, EXOSC5, LOC124900558, AKAP8L, AC078802.1,
MIR548M, ELP2, AL590714.1, PXT1, CWC15, EIF3J-DT, HOXC9, ATP5IF1, CALCB, AC103724.3, B3GALT6, TTC23L, FGFR1, AL392046.1, LILRB2, HAL, ENSG00000260101, ENSG00000238021, RNU5B-1, STK3, KIF18B, SLA, NIPA1, ENSG00000124593, LTN1,
UIMC1, ENSG00000223473, SPIN4, ADGRB2, SOD2, KDM4C, NDUFS1, EARS2, AC108134.3, RAB5A, DNAAF4-CCPG1, SLC22A4, GMIP, NKAIN4, JAK3, GLCE, ENSG00000229666, RNVU1-27, PHB1, C22orf46P, SP1, ENSG00000233509, CIMIP5, RGS19, ANAPC2,
B4GALT7, MAIP1, RNF216, ENSG00000196295, ZSWIM4, LOC124904642, HEXIM1, TREML1, PLEKHG4, CIP2A, APOL6, NME1-NME2, RNF8, MPC2, AP000255.1, TGIF2, SNORD46, ENSG00000213148, IMPA2, DHDDS, TESPA1, PLPBP, MFSD1, ITGA2B, WDR6,
TBC1D20, MIR27A, RFX3, GORAB, AMBRA1, ILRUN-AS1, NAB2, DYNLRB2, ENSG00000254483, OGT, RPS15AP35, ZDHHC23, GPI, RNU7-194P, TPRA1, SDHA, ENSG00000276087, PNPLA8, PRDM1, DGKA, EIF3M, LINC00881, CCDC15, PLEKHA7, ZNF224,
RN7SKP193, AC005920.1, MYO1C, MPHOSPH9, ZNF785, LRRC23, SLC25A46, RNF38, AL133396.2, DCTN5, PRR15L, PITX2, PAF1, APOBR, RNFT2, FOXP1, COPS8-DT, NEU4, ENSG00000257545, KBTBD12, CISD1, APBB1IP, ENSG00000145391, ETNK1-DT, SNAI1,
GOT2, ARL2-SNX15, ENSG00000224086, TFE3, PA2G4, PI16, TRD-AS1, PTPRB, ENSG00000162840, CENPF, LINC00964, RNF141, ENSG00000144455, SPG11, HOMER1, RBM14-RBM4, FGF5, TAF12, AKIRIN2, RASSF7, MED6, DDX11, HDAC8, GRPEL2, LONP1,
CFAP410, WDR43, HACE1, MED19, PRKCE, IRF2BP1, SENP5, G6PD, ENSG00000254678, ENPP3, ENSG00000279340, SUGT1P4-STRA6LP, AHSA1, CDPF1, RNA5SP60, C17orf67, PPP2R5E, HADHA, POLM, C1orf216, SBDSP1, QTGAL, PWWP3A, CYB5D2, ENSG00000268157,
TSHZ1, EML6, TMEM68, RPS10, ZNF232-AS1, SNORD88B, HMG20A, COX7B, PTCH1, ST6GAL1, ENSG00000257658, NIBAN1, AL391704.1, SRI, TBCC, RALGPS2, ENSG00000176124, RPL18, RERE, AC004771.3, PFDN6, VPS28, MFN2, SESN2, MYO7B,
SCARNA16, NDUFV3, ZC3H3, MRPS16, SERPINB9, LINC01134, ENSG00000272192, MOB4, GPR176-DT, AC002470.1, INVS, FKBP4, XYLB, ENSG00000260404, AL049775.3, FIRRM, POLR2J2-UPK3BL1, MYBPHL, WTAP, CSTF2, MRPL4, CTSZ, TTYH3, UBQLN1-AS1, BAP1,
SAR1A, ENSG00000239899, YBX3, RPL35A, AC034102.3, EXOG, AGBL3, KIFC2, HCFC1R1, ZBED5-AS1, LINC00528, BICRAL, PCLAF, CDCA3, ENSG00000185168, ZNF527, ARHGEF37, ZHX3, NARS1P2, SCLY, CFAP68, SANBR, C11orf68, ENSG00000235888, NEK2,
NFATC3, RABGEF1, C1GALT1, RBM3, AC021016.3, TSNARE1, LILRA1, ENSG00000283563, LMO3, RPS12, RTN3, ENSG00000250129, HCST, CAST, TARDBP, ARL8B, SBNO1-AS1, SIRT2, SCAMP1-AS1, TTC33, SMDT1, CCNJL, CLIC4, LBX2, C2CD3,
HPX, EXOSC4, CCDC186, CTBP1, PRKRA, INTS7, MAGI1-IT1, DENND4B, VCPKMT, MAPK14, ELOVL2, NR2F6, ZNF121, IFNAR2-IL10RB, FBXO22, ADPGK, AC106874.1, RPAP1, SSBP3, SNAP47, CIAO2A, GLE1, ZNF138, HTD2, MAST2,
ENSG00000279799, COL13A1, PSME3, ADGRL1-AS1, EIF2AK4, LOC101928389, NUDT15, COA4, RNU5E-6P, DGAT2, ATG16L1, CEP57, ENSG00000279048, DLST, LINC01132, ENSG00000272162, AC027644.3, CFAP36, PER1, AC080038.2, CCNJ, CXCL2, FITM2, PTPN6, EIF5A,
RNU7-7P, HRH1, CCNK, ENSG00000228288, ENSG00000203497, CAP1, AP2B1, ENSG00000259522, ENSG00000228709, PGAM5, AC007314.1, IMPDH2, MUL1, LOC124905349, PACC1, PRKG1-AS1, BLOC1S4, ENSG00000277602, TIPRL, RAB10, TSC22D2, SNHG5, ZNF23, ZNF268, RNF157,
DEDD, SYK, R3HCC1L, USP32, DNAAF19, ENSG00000223745, ACOX2, ITIH5, MIR567, ATAD5, ENSG00000198948, RPLP0, AHSA2P, CBR3-AS1, ZNRD2, CHMP3, CRTAP, PDCD7, SLC25A11, ENSG00000197536, ARL11, TM2D2, RNASEH2C, CDC37L1, ENSG00000277916,
AC074344.2, CISD3, FAM107B, ENSG00000279742, ZCCHC9, MIR4449, RHOXF1P1, TRIM40, RNU5F-7P, ENSG00000250222, CCR5AS, HYLS1, SAE1, TMEM71, RAB3IL1, ZNF280C, LEMD2, LOC100130357, ENSG00000264538, RHBDF1, ARHGAP31-AS1, LRRC71, AP2A2, RNFT1-DT, IDH3A,
AC021491.1, ENSG00000268804, LUCAT1, KLC4, MEIS1, MIR933, DEPDC1-AS1, RN7SL521P, ENSG00000237352, HAPLN2, COPS2, ENSG00000224162, ENSG00000226856, RPL18A, CEP70, RHBDD3, ADGRG7, RN7SKP134, UNC119, MRPS18B, SHMT1, GLUL, TIMM9, NDUFAF5, ENSG00000267334,
GPR108, ENSG00000261147, DCP1B, STAT1, GAB1, TBX6, RPL10AP4, IGFLR1, NOP14, HSPA1A, ZNF281, JAK2, ENSG00000279431, AL731566.3, ENSG00000247699, FBXO33, LOXL3, ZNF511-PRAP1, TNFSF9, RPL7, SPTLC2, ABHD5, EXD2, SNORA14B, HNRNPH1,
DHRS7B, LOC124906379, FH, ZNF451, PRPF18, PKD2L2, LINC02731, AC009163.7, ZNF271P, MRPS34, SKIC3, MCCC1, YIPF5, UBTF, ECD, EMP1, ZNF408, C21orf91, SSR1, HACD2, MEFV, CARD8, PASK, TMA7, PCGF5,
SNHG20, RDUR, CMTM1, GLIPR1, KDM1A, ENSG00000255073, NDUFA6-DT, PEAK1, ERCC1, DNAJA3, AL353708.1, LINC01124, NDUFA11, TIMM13, AC125494.1, BATF, SCP2, TOMM22, ZNF746, ENSG00000253981, IGSF6, CAPN14, DDHD1, AIP, ENSG00000269307,
KLF7, TRIM4, RNU7-1, PURB, FANCL, HDAC5, GOLPH3, HNRNPUL2, YBX1P7, SMG6, AC243960.1, ZMYND8, FBXL2, PPM1F, MYBPH, NUTM2A-AS1, RPL39L, SAP130, PROSER1, H2BC7, ENSG00000225969, RBMS2, ENSG00000214145, ENSG00000217488, PRDM15,
PLK1, SELENOS, AL031848.2, ENSG00000248161, WDPCP, CDC40, AKAP13, AC068473.5, GLI1, RBM4B, CYGB, PPP1CB, ENSG00000261220, LOC107984948, ENSG00000279865, KPNA4, UTP4, CWF19L1, ILF3-DT, LNP1, SEC14L1, ATP5MF-PTCD1, RPS27L, TMEM131, TIMP1,
AC012065.1, H2AC17, MARCHF8, SUPT7L, HS2ST1, RNU6-282P, LONP2, RCAN1, ZC3H18, RBAK, CPEB4, NAGLU, GUSBP2, AL445645.1, STT3B, NIP7, TADA2A, CPOX, BCL9L, SCARNA13, HCLS1, SH3GLB1, ABRAXAS2, CCDC77, XPO1,
GTPBP4, SPRYD7, ENSG00000251445, SUGT1, NOL10, YY1AP1, OTUD7B, ZMYM6, FAM133B, TPM3, AC090844.2, PLK3, PPP2R3B, SNORD48, GIT2, DNAJC12, COMMD9, GABARAP, PDK1, TWNK, TMEM170A, MORN2, MYO18A, BCL2A1, CXCL16,
ZBTB14, MAGOH, YPEL1, LCMT1, THAP9, CITED2, TBC1D23, NAA35, TM2D1, PLA2R1, CSNK1G1, HMX3, CMC2, FBXO15, ENSG00000230457, ENSG00000254010, AL158832.1, SLC1A2-AS1, PPP1R12A, MCTP2, ENSG00000246560, CFL1, ENSG00000186047, ALG1L2, SGF29,
PPP4R3B, RPUSD2, METTL2B, LSM7, RNF145, ABCA3, SPN, NFATC4, TIMM29, MPO, ENSG00000267321, MS4A4A, CUL4A, SRRM2, WDR91, MRPS31, HIRIP3, NUP93, FGFR4, CCNA2, NCR2, SNRPC, MIR4519, ENSG00000220412, USP38,
IFITM1, KCNN4, PTPN18, ZNF879, STAG3L5P, CDYL, USHBP1, PDGFRB, ZNF354B, TMEM70, TTC14-DT, LINC02550, MINDY2, LOC124900883, PCNX4, TBX15, ZNF101, ECE1-AS1, AFTPH, KCTD21-AS1, ENSG00000227540, KAT5, MNT, USP2, CRMP1,
RPS6KB1, CASP1, STAT5A, ENSG00000279591, PEX39, MRPS21, LOC124905119, AC096992.2, GTF3C5, BANK1, SZT2, RNU6-696P, STEAP2-AS1, ENSG00000247324, ENSG00000278013, NIFKP7, COG2, MIR142HG, IK, CEP83, PRKACB, MIRLET7I, DBF4B, FRRS1, SEC63,
NEK2-DT, CMTM3, CR1L, CNBD2, GLCCI1, EXOC2, STK11IP, RPL22L1, WDR5, ING1, GM2A, LINC03016, SNORD26, ANKS6, DDX56, RHOT1, AP001062.2, AEBP2, CLHC1, CARMIL1, ETFA, FOSB, BPTF, AC138932.5, ZNF862,
SQSTM1, LGALS12, OR11A1, IFT20, STRADB, DYM, USP30, RNF6, UBL7, RNF5, BCAP29, TAS1R1, TLR6, ELP5, CCT6P1, SRL, ANKRA2, RASA1, RIPK4, TOPORS, ASL, CDK19, SEC31B, CENPU, ZNF264,
TINF2, TAF1D, ADNP2, PPM1H, TUBA1C, PTPDC1, TOE1, AC083843.2, SUGT1P1, CACNB2, PPP1R1B, SIKE1, UQCR11, DRG2, MED1, NSMAF, ENSG00000236677, DNAJC1, PNRC2, SMYD3-AS1, BYSL, UBXN1, H2AC12, CELF1, ENSG00000232065,
TMEM97, PARGP1, AC007953.1, AC022364.1, ENSG00000214264, HMGN1P15, SLC9B2, CHRAC1, CSRNP2, AL022328.3, PRDM11, ENSG00000245910, HAUS7, KMT2D, DAO, PPP1R16B, SPICE1, AL691403.2, DNAJC3-DT, AFDN, EPC1, MIR1207, IGF1, FARP2, GEM,
TMT1B, LSR, AC084018.1, C9, BRMS1L, ENSG00000272104, ARHGEF9, H2AC20, AC064801.1, SCAI, HCP5, STK11, NADSYN1, C19orf38, ANKS3, STAG3L4, ENSG00000269038, C1orf198, STARD4, TMEM79, ANXA2R-AS1, TAF13, CDKN3, H3P11, METTL22,
FLAD1, ZNF76, EXD1, MYL11, TXN2, AC134349.1, ZFYVE1, YY1, PRLR, GSDMD, LOC124906712, CYP26A1, SDF4, FLJ38576, TRAPPC9, RPL31, ING5, RAD51AP1, CNPY2, DNM2, ARIH1, FMO5, ABCC3, RPN2, GPATCH3,
ITPRIP, HMGB2, MUC1, NOS3, ETNK1, INSR, DUSP6, BEST3, SQLE, ENSG00000255439, C19orf12, FAM76B, TBCD, ENSG00000224467, UBE4B, H4C8, VPS72, CREB5, SETDB2, SPAG9, ACOT7, FBXO38, MRPL44, LMAN2, GSTK1,
TRIM37, SLC25A45, ACOXL, UBE2W, SLC39A11, THAP12, EIF3J, MFAP3, ATP2B4, AC099063.1, BAIAP2L2, MAP2K5, AKAP3, PLAU, AC090559.2, KIF22, MTPAP, UBE2S, CDIPTOSP, ANKRD22, CLINT1, ACOX3, LSM10, TENT2, ENSG00000186854,
PNRC1, BCAR3, DDX27, P2RY11, VRTN, JMJD1C, UQCRB, PTMA, ENSG00000259595, NPAS3, AKR1B1, CDKN2B-AS1, RALGAPA1, YAP1, KNTC1, GEMIN8, SYS1-DBNDD2, XAB2, ALG6, AL360012.1, INTU, AP3M2, ZNF514, DOCK11, TFG,
MIR1915, CCR6, C11orf71, ENSG00000260861, ENSG00000272822, ENSG00000272524, LINC03040, ZNF708, CLOCK, ST3GAL3, ADGRF3, HSPBP1, ELAC1, PIP4P1, LINC01864, YPEL4, LINC00853, ENSG00000244649, DYNLT5, Z93930.3, ZNF436, MEAF6, SH2D2A, SAT1, WDR13,
ZSCAN9, SYT17, NLRP3, AC104187.1, MED12, EDRF1-DT, ANAPC1, ZNF221, CHI3L1, RPL35, AC006449.2, ACTR8, C16orf95, CDRT15P3, MANF, HIBADH, RXFP3, PIBF1, PKN3, NACC1, ENSG00000258655, KCNAB1, AC068831.6, LTBP3, EDIL3,
CYTOR, LAYN, HEATR1, TRMT44, UBA6-DT, AARS2, HSBP1, SRSF6, C1orf174, KIF16B, PMAIP1, ELK3, CCDC125, VPS35L, PEMT, BNIP3L, AC109322.1, CEP170, FAP, CCDC34, TIMM21, ARHGAP36, ENSG00000276089, MRPS30, RPRD1B,
THUMPD1, ENSG00000271220, ANGEL2, ENSG00000245552, ST8SIA5-DT, ERCC5, XPNPEP3, RNASEH1-DT, TFAP4, MIR615, FARSA, CEP152, AGO2, PGBD1, ITPKA, RPL36, ENSG00000231764, MIR548AL, GNS, ENSG00000255513, REN, DPH6-DT, SAYSD1, LBR, LINC01929,
BRIP1, MEA1, ENSG00000271853, CACNB1, CDK3, IGBP1, ENSG00000243494, LINC01013, RUVBL1-AS1, AC009093.2, AL354707.1, AC008738.1, AGBL5-AS1, ENSG00000260498, PEX10, KMT5A, NOTCH1, SH3BP5L, DNASE1, LFNG, MRPS18C, ENSG00000272086, CLP1, H4C3, MTOR,
THUMPD3-AS1, LANCL2, ENSG00000267299, NECTIN3, ENSG00000262408, ENSG00000261717, GDAP1, CNPY4, ZFP36, DUS1L, PSMD6, RGS5, ADAM11, NUDT14, BDH2, RAET1L, LOC105371773, JMJD4, HIF1AN, TAL1, USPL1, WBP11, HSDL2, NFKBIA, SPCS1,
AC079313.2, LPCAT3, HMGA1, PPIA, CYB561D1, ATP6V1H, RIF1, DDX3X, ENSG00000273129, RN7SL78P, ACTL6A, NCOR2, ALG1, SNORA26, SLC4A2, MIR4522, NSUN3, LOC101927413, TANK, ENSG00000279609, NOL4L, ARHGAP9, ENSG00000226435, MRPL45, RNU2-63P,
SERINC1, RORA-AS1, AC090948.2, MEF2C-AS2, GTPBP1, TPH2, CAMK1D, SLC25A53, CD72, RASGRF2, ENSG00000212127, ACBD5, MFF-DT, ENSG00000257327, SMARCC2, NSRP1, THRAP3, PIDD1, STAG3L3, B3GAT3, GHET1, SLC7A7, SUN2, TRABD, TWF1,
C4orf46, GGCX, AL359711.2, ATP8B1-AS1, CHFR, MAN2A2, PRMT1, LRRC1, TLE3, COX10-DT, STYXL1, SUOX, H2AC8, NEMP1, IRAK1BP1, RSPH3, GMFG, POLR3C, NADK2, BBIP1, ENSG00000277599, SLC19A2, TIMM23B, POLL, CCDC9,
FAM133GP, TRAF6, SEH1L, IER3IP1, ZNF526, RPS20, CST3, SMG9, ENSG00000232422, RBM6, SERINC5, LRRC37A15P, STK4-DT, UBE2J2, AL732314.6, ENSG00000233038, AIG1, ATP7A, PEX19, SWT1, ENSG00000248503, DRC10, IL17RE, SMAD3, PKP3,
ANKRD28, LINC01126, SPDL1, GUCD1, NFXL1, TMEM39A, COLEC10, IARS1, PTCD2, COX7C, IRAG1-AS1, EMC9, ENSG00000273299, CYB561, HSPB6, IPO13, RAPGEF6, DPY19L3, MAP7, AP001267.2, AC020910.5, POLQ, ADPRS, SNORD49A, GARS1,
TECRL, MED8, DHCR7-DT, NOB1, SNX3, UTP11, EPHA1-AS1, GUSBP11, LOC100652758, ENSG00000250299, KDM8, ERP29, NACA, ENSG00000256377, CPSF2, TTC39A, DNAJC14, ENSG00000248539, THUMPD3, ENSG00000259826, ARHGEF17, BAZ2B-AS1, FRG1CP, PUSL1, CTBP2,
RMI2, MFSD11, CAGE1, CALB1, VPS54, PTK2B, EMILIN2, LRRC46, ENSG00000279520, AL731577.2, TSN, CLUHP3, ITGB2-AS1, PPP3CA, GNB1-DT, IFI35, ANKRD37, POLR2J2, LOC101927588, HJURP, CWC27, KLHL12, RHEB, WWOX, RASGRP2,
ENSG00000263917, TMEM183A, WDCP, CEP68, NRIP1, PPP5D1P, UBE2Q2, SLX9, ATP10B, VDR, TNNT1, LINC00283, IYD, PDE4D, FNDC11, ZER1, SREK1IP1, ISLR2, MS4A7, LYPD6, BCKDHA, ENSG00000273269, PPP1R14B, ENSG00000159216, POLR2F-AS1
